Gene set: Acro-Osteolysis
Species: Homo sapiens
Database: Enrichr library DisGeNET
Set type: genes associated with a disease
Resource: https://www.disgenet.org

Genes (14):
- COL3A1 (collagen type III alpha 1 chain)
- IFIH1 (interferon induced with helicase C domain 1)
- HPGD (15-hydroxyprostaglandin dehydrogenase)
- ZMPSTE24 (zinc metallopeptidase STE24)
- RETREG1 (reticulophagy regulator 1)
- PDGFRB (platelet derived growth factor receptor beta)
- KIF1A (kinesin family member 1A)
- WNK1 (WNK lysine deficient protein kinase 1)
- CTSC (cathepsin C)
- SCN9A (sodium voltage-gated channel alpha subunit 9)
- NOTCH2 (notch receptor 2)
- LMNA (lamin A/C)
- FLNA (filamin A)
- ATL3 (atlastin GTPase 3)
